Organism: Caenorhabditis elegans
Source: Gene Ontology annotations
Aspect: molecular function
Evidence codes: IBA biological aspect of ancestor; IDA direct assay; IEA electronic annotation; IMP mutant phenotype; ISS sequence or structural similarity

Genes annotated directly (2):
- dpf-3 (Dipeptidyl Peptidase Four (IV) family): enables, IDA (has input wago-1) PMID:41239757; IMP (has input wago-1) PMID:41239757
- tpp-2: enables, IEA; ISS; IBA

GO term: tripeptidyl-peptidase activity
Catalysis of the release of an N-terminal tripeptide from a polypeptide.
Identifier: GO:0008240
Parent terms: is a serine-type exopeptidase activity
